Gene list: neuron cellular homeostasis (GO:0070050)
Species: Danio rerio
Database: FishEnrichr library GO Biological Process GeneRIF Predicted zscore
Set type: genes predicted for the term from their co-expression with genes already linked to it

Genes (62):
acvr1l, kiss2, buc, anln, ntn1b, jmjd6, nog2, ndrg4, aicda, fabp7a, dnmt1, uhrf1, ca15b, mlc1, lmo7b, cyp11a1.1, sox11b, s1pr1, snap25a, gabrb2a, sox19b, atp6v1b2b, LOC100149700, slc4a4a, cplx2a,
appb, s100b, cntn1b, sall4, mylipa, mstna, asic1a, llgl1, sass6, slc16a3b, slc25a25a, dmxl2, ccnb1, urb2, ctsba, gja1b, nanog, irag2, ctcf, slc17a7a, brca2, ccdc136b, caprin2, kif1b, mid1ip1l,
cdt1, racgap1, cnp, ahctf1, ccnb2, micall2b, micall2a, zbtb4, pak4, clstn1, pth2, ncapd2
